Ebstein-Bezieau neurodevelopmental syndrome
Xenopus tropicalis, Alliance of Genome Resources disease annotations

A autosomal dominant intellectual developmental disorder characterized by neurodevelopmental delay, intellectual disability, and varying congenital malformations, most commonly skeletal and cardiac, that has material basis in heterozygous mutation in the PSMC3 gene on chromosome 11p13.

Identifier: DOID:0070693
Parent terms: is a autosomal dominant intellectual developmental disorder
Evidence codes: IEA electronic annotation

Associated genes (1):
- psmc3 (proteasome 26S subunit, ATPase 3): implicated via orthology, IEA based on PSMC3 (Hsa)
